# ONECUT1 (one cut homeobox 1)

Organism: Homo sapiens
Source: ChEA3 tissue library, breast
Content: genes co-expressed with the factor in samples of this tissue

Co-expressed genes (300):
PATE2 CYP2C9 RDH16 ADH4 CT476828.20 RP11-798K23.3 MASP1 HRG SPP2 ACSM2A NDP LECT2 SLC6A1 CYP4A11 L2HGDH CYP1A2 ZC3H11D UGT2B15 RP11-47I22.4 FAM169BP RP11-526A4.1 BCO2 A1CF HNF4A DMGDH
CYP4A22 ABCB4 CYP2E1 MAB21L3 PAH NR1H4 TFR2 SULT2A1 MTTP G6PC1 PLG TTPA SLC27A5 POU6F2 GOLGA6L2 ACSM2B MZB1 NEDD4 APOB C3P1 CYP8B1 CDC27P3 AC073333.1 KNG1 HTN3
CFHR3 REDIC1 SHISA9 ITIH3 SLC38A3 CFHR5 SERTAD4BP CECR2 MAT1A KIAA1328 AC008810.1 AL135745.1 SLC22A7 CYP2C18 AGXT SRD5A2 AHSG ITIH2 F11 AC017081.1 AC017081.3 FABP1 MTND4P20 SLC2A2 ASGR2
RP11-536C10.3 ANGPTL3 MOSPD2 BAAT TTR CPN1 CYP3A4 RP11-468N14.3 HERC2P5 C4BPA APOA1 GC APOC3 C9 HAO2 RP4-608O15.3 SERPINC1 AFM VTN APOA5 APOH CFHR2 PRAP1 ALB MBL2
ALDOB F13B HAO1 CPB2 RP1-81D8.4 KLKB1 ITIH1 CYP2C8 FYB2 UGT2B10 C8A SDS APCS AMBP FTCD SLCO1B1 CDC27P1 ADH1A SERPIND1 FETUB APOA4 FGL1 C8B HERC2P8 BHMT
FGA HABP2 PARP15 AC004813.1 EPB41L4A ABCG8 UGT1A9 UGT1A4 FAM241A APOF TM6SF2 GDF2 AC009060.1 GSTA2 HSD17B6 SLC22A1 UGT1A1 SLC17A1 F2 APOA2 OR7A5 ADH6 UGT2B7 OTC SERPINA7
AL023806.1 CAPS2 CREB3L3 USH2A SLC25A47 FAM197Y4 ASPDH CT476828.21 CT476828.5 CFHR4 AKR1C4 ACOT12 CSMD1 PLGLA SLC38A4 RTP3 ALDH8A1 RP11-104H15.12 DPYS HGFAC E2F4P1 AC109486.1 PGM5P2 KIR3DX1 C6
C4BPB A1BG ATP9B GCGR F9 RP5-1000K24.2 IGFALS ITIH4 ETNPPL PIPOX CDKL5 ADGRF5P1 ABCC9 CYP2A13 CYP11A1 C4orf36 STK33 GOLGA6D EPS15P1 PATE4 AC254560.1 GADL1 ZNF670-ZNF695 PON1 PROC
EPPIN AL136097.1 FSIP2 PKLR AC079753.4 AADAC INHBC CRYAA AF111168.1 PCDHA4 HP ADH1C SLC12A5 GINS3 PCK1 CPN2 TMEM182 SERPINF2 ZNF493 PCSK5 SARDH HJV TCF21 ACSM5 C13orf42
ALG11 CDKL3 CES3 GLIPR1L2 LINC02898 TRNT1 AC007326.1 SLC10A1 SLC39A5 HHLA1 AC008072.1 FGG RP11-74M13.4 FGB ACTL11P DUX4L19 HAL CH507-152C13.3 TPH2 F12 SLC17A2 CTD-3006G17.2 RTKN2 HPX DUX4L25
ELOA3P GNRHR2 CYP4F2 PPIP5K2 RP11-455G16.1 AC008565.1 ROCK1P1 GSG1 SERPINA11 C5 HAAO CFHR1 OIT3 PACRGL ATP10B RP11-308D16.2 FAM197Y8 TCAF2 RP11-484L7.2 AL590235.1 CYP4F3 ZKSCAN3 RP11-763B22.7 ITGB3BP HERC2P4
LPAL2 WDPCP AKR1B15 CDH8 CYP2D6 ASTN2 PLGLB2 CCDC90B SCRN3 LRRTM4 TMEM212 EFCAB3 AL023875.1 APOC2 USP33 RP11-407N17.3 UGT8 CCNYL2 RP11-153M7.3 ORC4 UGT1A3 TTC34 GYS2 ADGRE4P RP11-749H20.3
